Organism: Homo sapiens
Source: Probes & Drugs

Targets (4):
- OPRM1 (opioid receptor mu 1): cellular pActivity 6.7
- OPRD1 (opioid receptor delta 1): cellular pActivity 5.6
- OPRL1 (opioid related nociceptin receptor 1): cellular pActivity 9.05
- OPRK1 (opioid receptor kappa 1): cellular pActivity 6.68

Compound: PD091217
